PMC10119310-41598 2023 33059 MOESM4 ESM.xlsx-KEGG-geneset-PIK3CB PIK3CB
Homo sapiens, Enrichr library Rummagene kinases

Study: PMC10119310
Set type: gene sets mined from supplementary tables of open-access papers
Resource: https://rummagene.com/

Genes (51):
ACTG2, ANAPC10, ARHGEF12, CHEK2, CHMP6, CLDN6, COL5A3, FOXO3, GLB1, GNAS, GRIN2A, HLA-DRA, IFNA1, IFNA10, IFNA13, IFNA14, IFNA16, IFNA17, IFNA2, IFNA21, IFNA4, IFNA5, IFNA6, IFNA7, IFNA8,
IL2, ITK, ITPR1, KIDINS220, LEP, MAP3K2, MAPK1, MAPK3, NDUFB1, OR56B1, PIK3CD, PIK3R2, PIP4K2A, PLCB2, PLCZ1, POLR3A, PRKAG3, PRKCE, RASA2, RHOA, SDHC, SNRPD3, SUFU, TNFRSF19, UPP1,
WNT8A
